bronchiectasis 1
Homo sapiens, Rat Genome Database disease ontology annotations

A bronchiectasis that has material basis in mutation in the gene encoding the beta subunit of the epithelial sodium channel on chromosome 16p12.

Identifier: DOID:0080526
Synonyms: BESC1; bronchiectasis with or without elevated sweat chloride 1
Parent terms: is a autosomal dominant disease; is a bronchiectasis
Evidence codes: EXP inferred from experiment; IAGP association of genotype and phenotype

Genes annotated directly (2):
- CFTR (CF transmembrane conductance regulator): EXP from CTD; IAGP from OMIM; IAGP from ClinVar PMID:10077727; 134 more
- SCNN1B (sodium channel epithelial 1 subunit beta): EXP from CTD; IAGP from ClinVar; IAGP from OMIM; 6 more
